# Homologous recombination

Organism: Saccharomyces cerevisiae
Source: YeastEnrichr library KEGG 2019
Set type: genes taking part in a curated pathway

Genes (20):
RFA2, RAD57, RAD55, TEL1, RAD54, RAD50, MUS81, RFA1, SEM1, POL32, RDH54, POL31, XRS2, TOP3, SGS1, POL3, RAD59, RAD52, RAD51, MRE11
